sulfur utilization
Pseudomonas aeruginosa PAO1, Gene Ontology annotations

A series of processes that forms an integrated mechanism by which a cell or an organism detects the depletion of primary sulfur sources and then activates genes to scavenge the last traces of the primary sulfur source and to transport and metabolize alternate sulfur sources. The utilization process begins when the cell or organism detects sulfur levels, includes the activation of genes whose products detect, transport or metabolize sulfur-containing compounds, and ends when the sulfur is incorporated into the cell or organism's metabolism.

Identifier: GO:0006791
Synonyms: sulphur utilization
Parent terms: is a response to nutrient levels
Aspect: biological process
Evidence codes: IBA biological aspect of ancestor

Genes annotated directly (1):
- PA0589 (thiosulfate sulfurtransferase): involved in, IBA
